Transcription factor: ZBTB24 (zinc finger and BTB domain containing 24)
Species: Homo sapiens
Database: ChEA3 tissue library, other lower GI
Content: genes co-expressed with the factor in samples of this tissue

Co-expressed genes (300):
MANEA, IPO11, ZBTB33, ITCH, ATP11C, WDR36, LTN1, ZBTB11, ZBTB41, NEDD1, SNX14, SLC30A7, MSL2, LARP4, PRKCI, MAP3K2, FHIP2A, UBA6, NUFIP2, BRAF, TENT2, LATS1, LYSMD3, RBM27, ADAM10,
MAP3K7, ANKRD13C, CLOCK, CHIC1, PTAR1, SIRT1, MOSPD2, DCUN1D1, AFF4, TMEM106B, SLC35A5, TRIM33, MYSM1, TASOR, NMD3, INTS2, ZFP28, PLEKHA8, SLC30A6, SCYL2, TMED8, FRS2, MIER1, GNPDA2, STRN,
TIGD7, SMARCAD1, XPO4, FBXO30, LIN54, RNF138, IREB2, CPNE3, CANX, MFAP3, TRIM23, GPR180, RC3H1, FKTN, G3BP1, PHC3, MED13, PPP2R5E, RC3H2, UHMK1, KPNA4, MINDY3, MARCHF7, RB1, TRUB1,
TRNT1, SMAD4, CEP120, SOS1, AKAP11, PIK3CA, PIK3C2A, FBXL3, CCNC, CCNJ, HCFC2, PTBP3, DPP8, EXOC5, RSPRY1, CAPN7, ABHD13, ABCE1, YTHDC2, MBTD1, KTN1, BROX, EXOC8, KLHL9, BNIP2,
USO1, POT1, BCLAF1, SAMD12, DIS3, HS2ST1, RCHY1, NRAS, ZNF12, RASA1, ZNF770, SOCS4, HAUS6, UBE2D3, CHUK, GTF2A1, ATAD1, ATF2, TLK1, ZXDB, LEMD3, TRAPPC13, BPNT2, GUF1, SLC25A46,
ETAA1, BRWD3, ZNF17, VPS54, EPC2, RBAK, ZNF780B, CACNA2D1, BTBD1, KATNAL1, YES1, SMIM13, MAP4K3, RBM18, PPM1A, TNPO1, ZNF107, LRRC40, CDC73, OTUD4, ZNF24, FBXO11, UBE4A, MTX3, HSPA13,
TMTC3, SPAST, RANBP2, CRYZP1, ZDHHC2, PURB, ERGIC2, PAPOLA, FBXO28, GABPA, ZNF41, MKLN1, NHLRC2, LNPEP, TAS2R14, RANBP6, CNOT6, STAM2, ZFX, MRPS30, TMEM184C, TNKS2, YOD1, DNAJB14, NUP54,
BIRC2, RNF139, USP37, ACAP2, WDR26, SUV39H2, IDE, PIGN, SMC6, SYNCRIP, GULP1, TBC1D15, ZNF146, IBTK, RPRD1A, TMEM33, CCNT1, ZNF654, SCFD1, TBC1D23, ZBTB44, OSBPL8, FAM114A2, TRAPPC6B, IMPACT,
DCUN1D4, UBE3A, PJA2, LIG4, MFN1, SLC36A4, TUBE1, RCOR3, PRMT3, ZBTB6, EFCAB7, NUP58, DIMT1, RB1CC1, PTPN4, PRDM10, RPE, RBBP9, CHD1, OSBPL11, TMX1, APPL1, ZHX1, ZNF33A, SNX13,
MIB1, PCMTD1, SLC25A40, AGL, DCAF17, CACUL1, WASHC4, RMP64, TAS2R20, CUL2, MOB1B, ZNF354C, SENP6, USPL1, TCAIM, EIF2AK2, SLC30A9, EPS15, ZNF441, MED23, ZMYM1, MTMR7, FAM76B, TBCEL, SMARCA5,
DDX6, ZNF184, ZBTB1, FBXO3, ARPP19, STAG2, NAA30, TMEM168, RBM26, WAPL, PTPN11, USP45, MEX3C, CHML, MTFR1, FMR1, AGPS, ZBTB21, DDX3X, DCLRE1A, PPP4R3B, ASF1A, TMED7, C5orf22, ZFP1,
ZNF655, AEBP2, ABCA11P, PEX3, ZNF721, FPGT, TMX3, ZMYM2, SP3, REST, RIOK2, ALG10B, CALM2P2, WWC2, POGLUT1, CHM, ZFP62, CAMSAP2, GXYLT1, MAPK8, EPM2AIP1, STYX, ELMOD2, ZNF449, PRKAA1
